Sinomicrurus kelloggi: curated Gene Ontology annotations
Source: UniProt-GOA
Evidence codes: ISS sequence or structural similarity

mitochondrial inner membrane (cellular component, GO:0005743)
- MT-CYB (Cytochrome b): located in, ISS
